Organism: Mus musculus
Source: Rat Genome Database disease ontology annotations
Evidence codes: IEP expression pattern; ISO sequence orthology

Genes annotated directly (19):
- Fbxl4 (F-box and leucine-rich repeat protein 4): ISO from ClinVar PMID:23993194
- Polg (polymerase (DNA directed), gamma): ISO PMID:12825077
- Foxred1 (FAD-dependent oxidoreductase domain containing 1): ISO from CTD PMID:20858599
- mt-Tl2: ISO from ClinVar PMID:10332036
- mt-Cytb: ISO from ClinVar PMID:11047755
- Mff: ISO from ClinVar
- Dnm1l (dynamin 1-like): ISO from CTD PMID:17460227
- Ndufv2 (NADH:ubiquinone oxidoreductase core subunit V2): ISO from CTD PMID:14729820
- Mtrfr: ISO from CTD PMID:20598281
- Coq7 (demethyl-Q 7): IEP PMID:23255162
- mt-Tl1: ISO from CTD PMID:17018649; ISO from ClinVar PMID:31965079
- mt-Tr: ISO from ClinVar PMID:19809478
- Tmem70 (transmembrane protein 70): ISO from CTD PMID:18953340
- Sco2 (SCO2 cytochrome c oxidase assembly protein): ISO from CTD PMID:16326995
- Tymp (thymidine phosphorylase): ISO PMID:9924029
- mt-Tw: ISO from ClinVar PMID:18337306
- Mtfmt: ISO from ClinVar PMID:21907147
- Ndufs2 (NADH:ubiquinone oxidoreductase core subunit S2): ISO from CTD PMID:14729820
- Slirp (SRA stem-loop interacting RNA binding protein): ISO from ClinVar

Further genes annotated to more specific terms (46):
- Aifm1 (apoptosis-inducing factor, mitochondrion-associated 1)
- Aqp4 (aquaporin 4)
- Coa5 (cytochrome C oxidase assembly factor 5)
- Coa6 (cytochrome c oxidase assembly factor 6)
- Cox15 (cytochrome c oxidase assembly protein 15)
- Echs1
- Il1a (interleukin 1 alpha)
- Il1b (interleukin 1 beta)
- mt-Atp6
- mt-Co1
- mt-Co2
- mt-Co3
- mt-Nd1
- mt-Nd3
- mt-Nd4
- mt-Nd5
- mt-Nd6
- mt-Ta
- mt-Tc
- mt-Td
- mt-Te
- mt-Tf
- mt-Tg
- mt-Th
- mt-Ti
- mt-Tk
- mt-Tm
- mt-Tn
- mt-Tp
- mt-Tq
- mt-Ts1
- mt-Ts2
- mt-Tt
- mt-Tv
- mt-Ty
- Ncaph2 (non-SMC condensin II complex, subunit H2)
- Ndufs1 (NADH:ubiquinone oxidoreductase core subunit S1)
- Opa1
- Polrmt
- Rcbtb2 (regulator of chromosome condensation (RCC1) and BTB (POZ) domain containing protein 2)
- Rrm2b (ribonucleotide reductase M2 B (TP53 inducible))
- Sod1 (superoxide dismutase 1, soluble)
- Sod2
- Sucla2 (succinate-Coenzyme A ligase, ADP-forming, beta subunit)
- Th (tyrosine hydroxylase)
- Timm50

Disease: mitochondrial encephalomyopathy
A heterogenous group of disorders characterized by alterations of mitochondrial metabolism that result in muscle and nervous system dysfunction. These are often multisystemic and vary considerably in age at onset (usually in the first or second decade of life), distribution of affected muscles, severity, and course. (From Adams et al., Principles of Neurology, 6th ed, pp984-5)
Identifier: DOID:890
Synonyms: mitochondrial encephalomyopathies
Parent terms: is a mitochondrial myopathy; is a Metabolic Brain Diseases
Child terms with annotated genes: COX deficiency, infantile mitochondrial myopathy (4); mitochondrial complex V (ATP synthase) deficiency nuclear type 2 (1); Alpers-Huttenlocher syndrome (3); mitochondrial DNA depletion syndrome 5 (2); mitochondrial DNA depletion syndrome 8A (6); mitochondrial DNA depletion syndrome 13 (1); mitochondrial DNA depletion syndrome 14 (1); combined oxidative phosphorylation deficiency 7 (1); combined oxidative phosphorylation deficiency 6 (1); MERRF Syndrome (12); MELAS syndrome (37); Mitochondrial Encephalopathy (10)
